Organism: Homo sapiens
Source: Harmonizome dataset NURSA Protein Complexes
Set type: protein complex
Association: protein-protein complex associations by identification of protein in complex recovered using IP-MS
Measurement: protein complex by immuno-precipitation followed by mass spectrometry

Genes (88):
ACTB, ACTC1, ACTG1, AIMP1, AP2B1, ARHGAP17, ARHGAP44, ARHGEF18, ARHGEF2, ARHGEF6, ARHGEF7, ARMC7, BORCS6, CLASP1, CLASP2, CLTC, CYP7A1, DARS1, DNAH12, EEF1A1, EEF1A2, EEF1G, EIF4A1, EIF4A2, EIF4A3,
ELOB, ELOC, EPRS1, ERO1A, FHL3, GIT1, GIT2, GPATCH1, HNRNPK, HSD17B10, HSP90AA1, HSP90AB1, HSP90B1, HSPA1B, HSPA2, HSPA5, HSPA6, HSPA8, HSPB1, IARS1, IPO9, IQGAP1, IRF3, KIF11, LOC100129869,
LOC100130283, LPP, LRRC8B, MYBL2, NDRG1, OTULIN, PAK1, PAK2, PAK3, PCBP1, PCBP2, PIH1D1, PLIN3, RALBP1, RALGAPA2, REPS1, ROCK2, RPLP0, RPS27A, RUVBL2, SEMA4A, SLC6A5, TJP3, TLNRD1, TP53BP2,
TRIM21, TRIM33, TRIM49, TUBA1B, TUBA1C, TUBA3E, TUBB, TUBB2A, TUBB4B, TUBB6, VIM, WAC, YWHAE

Gene list: CBC1591 (ERBB2)
